Organism: Schizosaccharomyces pombe
Source: Gene Ontology annotations
Aspect: biological process
Evidence codes: IBA biological aspect of ancestor; IEA electronic annotation

Genes annotated directly (1):
- trm5 (tRNA (guanine) methyltransferase Trm5): involved in, IBA; IEA

GO term: mitochondrial tRNA methylation
The posttranscriptional addition of methyl groups to specific residues in a mitochondrial tRNA molecule.
Identifier: GO:0070901
Parent terms: is a tRNA methylation; is a mitochondrial tRNA modification
